# intellectual disability, mild

Organism: Homo sapiens
Source: Harmonizome dataset HPO Gene-Disease Associations
Set type: phenotype
Association: gene-phenotype associations by mapping disease genes to disease phenotypes
Measurement: association by data aggregation

Mild intellectual disability is defined as an intelligence quotient (IQ) in the range of 50-69. (Human Phenotype Ontology, HP_0001256)

Genes (66):
- AMER1 (APC membrane recruitment protein 1)
- SHH (sonic hedgehog signaling molecule)
- TFAP2B (transcription factor AP-2 beta)
- NGF (nerve growth factor)
- B4GALNT1 (beta-1,4-N-acetyl-galactosaminyltransferase 1)
- LRP5 (LDL receptor related protein 5)
- FBN1 (fibrillin 1)
- ATL1 (atlastin GTPase 1)
- ERCC4 (ERCC excision repair 4, endonuclease catalytic subunit)
- GLB1 (galactosidase beta 1)
- MGP (matrix Gla protein)
- EYA1 (EYA transcriptional coactivator and phosphatase 1)
- EP300 (EP300 lysine acetyltransferase)
- PSMB8 (proteasome 20S subunit beta 8)
- NRAS (NRAS proto-oncogene, GTPase)
- MLC1 (modulator of VRAC current 1)
- ACTB (actin beta)
- TFAP2A (transcription factor AP-2 alpha)
- FGF14 (fibroblast growth factor 14)
- TSPAN7 (tetraspanin 7)
- GLI3 (GLI family zinc finger 3)
- PTPN11 (protein tyrosine phosphatase non-receptor type 11)
- NAGA (alpha-N-acetylgalactosaminidase)
- SPART (spartin)
- NF1 (neurofibromin 1)
- FTSJ1 (FtsJ RNA 2'-O-methyltransferase 1)
- BSCL2 (BSCL2 lipid droplet biogenesis associated, seipin)
- CAMTA1 (calmodulin binding transcription activator 1)
- POLR3B (RNA polymerase III subunit B)
- PGAP2 (post-GPI attachment to proteins 2)
- SOX3 (SRY-box transcription factor 3)
- CEP57 (centrosomal protein 57)
- TAC3 (tachykinin precursor 3)
- ZC4H2 (zinc finger C4H2-type containing)
- KIF11 (kinesin family member 11)
- SRPX2 (sushi repeat containing protein X-linked 2)
- AP3B1 (adaptor related protein complex 3 subunit beta 1)
- BLM (BLM RecQ like helicase)
- GMPPB (GDP-mannose pyrophosphorylase B)
- GNPTG (N-acetylglucosamine-1-phosphate transferase subunit gamma)
- DLAT (dihydrolipoamide S-acetyltransferase)
- CA8 (carbonic anhydrase 8 (inactive))
- MAOA (monoamine oxidase A)
- PDSS1 (decaprenyl diphosphate synthase subunit 1)
- JAG1 (jagged canonical Notch ligand 1)
- C12orf57 (chromosome 12 open reading frame 57)
- MECP2 (methyl-CpG binding protein 2)
- DARS1 (aspartyl-tRNA synthetase 1)
- GPSM2 (G protein signaling modulator 2)
- HPD (4-hydroxyphenylpyruvate dioxygenase)
- PEX11B (peroxisomal biogenesis factor 11 beta)
- BCOR (BCL6 corepressor)
- ABCC9 (ATP binding cassette subfamily C member 9)
- CRBN (cereblon)
- SBDS (SBDS ribosome maturation factor)
- MASP1 (MBL associated serine protease 1)
- PTEN (phosphatase and tensin homolog)
- FLNA (filamin A)
- ZDHHC15 (zDHHC palmitoyltransferase 15)
- DMD (dystrophin)
- NSDHL (NAD(P) dependent 3-beta-hydroxysteroid dehydrogenase NSDHL)
- ADAMTS10 (ADAM metallopeptidase with thrombospondin type 1 motif 10)
- BIN1 (bridging integrator 1)
- DHTKD1 (dehydrogenase E1 and transketolase domain containing 1)
- BRWD3 (bromodomain and WD repeat domain containing 3)
- ATP2A2 (ATPase sarcoplasmic/endoplasmic reticulum Ca2+ transporting 2)

Link: http://compbio.charite.de/hpoweb/showterm?id=HP:0001256
